stem cell development
Sus scrofa, Gene Ontology annotations

The process whose specific outcome is the progression of the stem cell over time, from its formation to the mature structure. Cell development does not include the steps involved in committing a cell to its specific fate.

Identifier: GO:0048864
Parent terms: is a cell development; part of stem cell differentiation
Child terms with annotated genes: neural crest cell development (28)
Aspect: biological process
Evidence codes: IEA electronic annotation

Genes annotated directly (3):
- PTPRC (protein tyrosine phosphatase receptor type C): involved in, IEA
- SHH (sonic hedgehog signaling molecule): involved in, IEA
- WNT7A (Wnt family member 7A): involved in, IEA

Further genes annotated to more specific terms (28):
CDC42 CDH2 CORO1C EDN1 EDNRA ERBB4 FN1 GFAP HAND2 HTR2B JAG1 KBTBD8 KLHL12 NOLC1 NRP1 NRP2 PHACTR4 PHOX2B PITX2 RADIL SEMA3A SEMA3C SEMA3D SEMA3F SNAI2
SOX10 SOX8 TCOF1
